# Myoepithelial cells

Organism: Homo sapiens
Source: PanglaoDB
Organ: Smooth muscle
Germ layer: Mesoderm

Canonical markers (5):
KRT5, ACTG2, KRT14, MYLK, MYL9

Other markers (21):
- SFN (stratifin)
- TP63 (tumor protein p63)
- LAMC2 (laminin subunit gamma 2)
- MME (membrane metalloendopeptidase)
- MDFI (MyoD family inhibitor)
- KRT17 (keratin 17)
- MYH11 (myosin heavy chain 11)
- GRWD1 (glutamate rich WD repeat containing 1)
- CD109 (CD109 molecule)
- CNN1 (calponin 1)
- FST (follistatin)
- SPHK1 (sphingosine kinase 1)
- NGFR (nerve growth factor receptor)
- PXN (paxillin)
- CDH3 (cadherin 3)
- LAMB3 (laminin subunit beta 3)
- EGFR (epidermal growth factor receptor)
- SMIM3 (small integral membrane protein 3)
- SERPINB5 (serpin family B member 5)
- ACTA2 (actin alpha 2, smooth muscle)
- CA3 (carbonic anhydrase 3)
